Relations of Homo sapiens PDK3 in curated interaction databases, through Pathway Commons

PDK3 interacts with AARS2 (BioGRID) [PMID 34079125]; ACAD9 (IntAct/BioGRID) [PMID 28514442, 32877691, 33961781]; ACAP2 (IntAct/BioGRID) [PMID 26496610]; APP (BioGRID) [PMID 21832049]; ATP2A2 (IntAct/BioGRID) [PMID 32707033]; ATP5F1B (IntAct) [PMID 28892042]; AUH (BioGRID) [PMID 32877691]; B2M (IntAct) [PMID 28169297]; C1QBP (IntAct/BioGRID) [PMID 28892042, 32877691]; CASP7 (BioGRID) [PMID 35831314]; CCDC90B (BioGRID) [PMID 32877691]; CCT2 (IntAct/BioGRID) [PMID 26496610, 32707033]; CCT3 (IntAct/BioGRID) [PMID 26496610, 32707033]; CCT4 (IntAct/BioGRID) [PMID 26496610, 32707033]; CCT5 (IntAct/BioGRID) [PMID 26496610, 32707033]; CCT6A (IntAct/BioGRID) [PMID 26496610, 32707033]; CCT7 (IntAct/BioGRID) [PMID 26496610, 32707033]; CCT8 (IntAct/BioGRID) [PMID 26496610, 32707033]; CFTR (IntAct) [PMID 36012204]; CIC (BioGRID) [PMID 29844126]; CLPP (IntAct/BioGRID) [PMID 26058080, 31056398, 32628020]; COX8A (BioGRID) [PMID 34079125]; CS (BioGRID) [PMID 32877691, 34079125]; CUL3 (BioGRID) [PMID 35563538]; CUL4A (BioGRID) [PMID 30945288].
PDK3 interacts with CYLD (BioGRID) [PMID 31067453]; DDX28 (IntAct) [PMID 28892042]; DHX30 (BioGRID) [PMID 32877691]; DLAT (BIND/IntAct/DIP/BioGRID) [PMID 11978179, 15861126, 17683942, 28514442, 28892042, 33961781]; DLD (IntAct/BioGRID) [PMID 26186194, 28514442, 28892042, 33961781]; DLST (IntAct) [PMID 28892042]; DNLZ (IntAct/BioGRID) [PMID 28514442, 33961781]; DVL2 (BioGRID) [PMID 36398662]; ECD (IntAct/BioGRID) [PMID 26496610]; EGFR (IntAct/BioGRID) [PMID 20029029, 31980649]; EIF1AX (IntAct/BioGRID) [PMID 28514442]; ERAL1 (IntAct) [PMID 28892042]; ESR1 (IntAct/BioGRID) [PMID 31527615]; ESR2 (BioGRID) [PMID 29509190]; EXD2 (BioGRID) [PMID 32877691]; FASTKD2 (IntAct/BioGRID) [PMID 28892042, 32877691]; FASTKD5 (BioGRID) [PMID 32877691]; FDFT1 (IntAct/BioGRID) [PMID 32707033]; FHIP2B (IntAct) [PMID 34882091]; FOXD4 (IntAct/BioGRID) [PMID 28514442, 33961781]; FPR1 (BioGRID) [PMID 33961781]; GATD3 (BioGRID) [PMID 32877691]; GFM1 (BioGRID) [PMID 32877691]; GFM2 (BioGRID) [PMID 32877691]; GNLY (HPRD) [PMID 11978179].
PDK3 interacts with GRSF1 (BioGRID) [PMID 29395067]; HADHA (IntAct) [PMID 28892042]; HDHD5 (IntAct/BioGRID) [PMID 27499296, 28514442, 33961781]; HERC5 (BioGRID) [PMID 34147029]; HINT2 (BioGRID) [PMID 32877691]; HLTF (IntAct/BioGRID) [PMID 26496610]; HNRNPM (IntAct/BioGRID) [PMID 30021884]; HSCB (IntAct/BioGRID) [PMID 28380382, 33957083]; HSF1 (BioGRID) [PMID 31244938]; HSP90AA1 (IntAct/BioGRID) [PMID 32707033]; HSP90AB1 (IntAct/BioGRID) [PMID 32707033]; HSPA5 (IntAct) [PMID 28892042]; HSPA9 (IntAct) [PMID 28892042]; HSPD1 (IntAct/BioGRID) [PMID 28514442, 28892042, 29568061, 32707033]; INS (BioGRID) [PMID 32457219]; JUN (IntAct) [PMID 25609649]; LONP1 (BioGRID) [PMID 32877691]; LRPPRC (IntAct/BioGRID) [PMID 28892042, 32877691]; MALSU1 (IntAct) [PMID 28892042]; MAX (BIND) [PMID 12808131]; MCAT (IntAct) [PMID 28892042]; MDH2 (BioGRID) [PMID 32877691]; METTL15 (BioGRID) [PMID 32877691]; METTL17 (BioGRID) [PMID 32877691]; MGST3 (IntAct) [PMID 29568061].
PDK3 interacts with MIEF1 (IntAct) [PMID 28892042]; MIF (BioGRID) [PMID 33961781]; MRM1 (BioGRID) [PMID 29568061]; MRM3 (IntAct) [PMID 28892042]; MRPL11 (BioGRID) [PMID 32877691]; MRPL58 (IntAct/BioGRID) [PMID 20186120, 32877691]; MRRF (BioGRID) [PMID 32877691]; MTERF3 (IntAct) [PMID 28892042]; MTERF4 (IntAct) [PMID 28892042]; MTG2 (IntAct/BioGRID) [PMID 28892042, 32877691]; MTIF2 (BioGRID) [PMID 32877691]; MTIF3 (BioGRID) [PMID 32877691]; MTRES1 (BioGRID) [PMID 32877691]; MTRF1 (BioGRID) [PMID 32877691]; MTRF1L (BioGRID) [PMID 32877691]; MYC (BIND) [PMID 12808131]; NDUFAB1 (IntAct) [PMID 28892042]; NDUFS7 (IntAct/BioGRID) [PMID 28514442, 33961781]; NIPSNAP3B (BioGRID) [PMID 33961781]; NOA1 (IntAct) [PMID 28892042]; NSUN4 (IntAct) [PMID 28892042]; OGDH (IntAct) [PMID 28892042]; PDHA1 (BIND/IntAct/BioGRID/HPRD) [PMID 12676647, 15861126, 27505672, 28514442, 28892042, 33961781 and 1 more]; PDHA2 (IntAct/BioGRID) [PMID 28514442, 33961781]; PDHB (IntAct/BioGRID) [PMID 26186194, 28514442, 28892042, 33961781].
PDK3 interacts with PDHX (IntAct/BioGRID) [PMID 28514442, 33961781]; PDK1 (IntAct/BioGRID) [PMID 26186194, 26496610, 28514442, 28892042, 29568061, 33961781]; PDK2 (IntAct/BioGRID) [PMID 28514442, 28892042, 32707033, 33961781]; PDK4 (IntAct/BioGRID) [PMID 28514442, 32707033, 33961781]; PGRMC1 (BioGRID) [PMID 31067491]; PLEKHA4 (BioGRID) [PMID 31091453]; PMPCA (BioGRID) [PMID 32877691]; PMPCB (BioGRID) [PMID 32877691]; POLRMT (IntAct) [PMID 28892042]; PRKN (BioGRID) [PMID 35256949, 35509820]; PTCD1 (IntAct) [PMID 28892042]; RECQL4 (BioGRID) [PMID 29229926]; RMND1 (BioGRID) [PMID 32877691]; RPUSD4 (BioGRID) [PMID 32877691]; SLIRP (IntAct) [PMID 28892042]; SSBP1 (BioGRID) [PMID 32877691]; STAT5A (IntAct/BioGRID) [PMID 28514442, 33961781]; STIP1 (IntAct/BioGRID) [PMID 32707033]; STUB1 (IntAct/BioGRID) [PMID 32707033]; SYT12 (IntAct/BioGRID) [PMID 28514442, 33961781]; TACO1 (BioGRID) [PMID 32877691]; TAF1 (BIND) [PMID 12808131]; TBRG4 (BioGRID) [PMID 32877691]; TCP1 (IntAct/BioGRID) [PMID 26496610, 32707033]; TFAM (BioGRID) [PMID 32877691].
PDK3 interacts with TFB1M (IntAct) [PMID 28892042]; TNIP2 (BioGRID) [PMID 27609421]; TRAP1 (BioGRID) [PMID 34079125]; TRIM67 (BioGRID) [PMID 36215168]; TRMT61B (IntAct/BioGRID) [PMID 29568061]; TRUB2 (BioGRID) [PMID 32877691]; TSFM (BioGRID) [PMID 32877691]; TUFM (BioGRID) [PMID 32877691]; TULP3 (BioGRID) [PMID 33187986]; UBR7 (IntAct/BioGRID) [PMID 26496610]; UQCRFS1 (BioGRID) [PMID 33961781]; UTRN (IntAct/BioGRID) [PMID 26496610]; VCP (IntAct/BioGRID) [PMID 26496610]; VIRMA (BioGRID) [PMID 29507755]; VWA8 (BioGRID) [PMID 32877691]; WWOX (BioGRID) [PMID 30619736]; YARS2 (IntAct) [PMID 28892042]; YBEY (BioGRID) [PMID 33961781]; YBX1 (IntAct) [PMID 28892042]; ZC3H14 (BioGRID) [PMID 35831314].